Factor: NKX2-5 (NK2 homeobox 5)
Species: Homo sapiens
Database: ChIP-Atlas target genes
Method: ChIP-seq peaks within 1 kb of the transcription start site, averaged over public experiments; at most 1,000 genes are listed

Genes ranked by mean peak score (1000):
SULF1, MYLK3, FBH1, ANKRD16, SPATC1L, NEBL, WDR74, SP2, LRCH4, FBXO24, SLC25A25, NAIF1, ZSWIM3, ACOT8, MSS51, MYBPHL, TMEM9, IL23R, ZNF687, NLK, PTK2B, CIC, HNRNPL, ATP5MC3, RAB5B,
DNM2, EDA2R, ZC3H6, RBM27, PPP1R12B, MAF1, KDM4B, FLAD1, ARL4A, MXD4, KIAA0319, TCF3, ZMYM2, TMEM160, TRAF2, PABPN1, GATAD2A, OSBP, LOC100505502, ZFP36L1, TOM1L2, DRC3, SIRT2, NFKBIB, RAB11B,
EHBP1, FAM32A, EIF4A1, HRAS, SP1, TEPSIN, NDUFAF8, GPR108, TXN, HNRNPC, GAB3, HBP1, OSBPL2, KIF1B, EVI5L, KHSRP, PDE4D, ANKDD1B, SLC25A42, ELAVL2, TMEM244, DCUN1D4, MTRNR2L8, UBL3, RFX1,
POPDC2, LRRC10, SLC12A7, JPT2, H2AZ2, ATP5F1B, ACAP2, KAT6B, SIPA1L2, MTOR, TMEM131L, EIF2AK3, MEAK7, DCAF7, RAB3A, BCO2, RTL5, BCL2L1, SZRD1, TUBB4B, SORT1, NT5DC1, DARS1, RPLP0, SLC39A1,
KMT5C, TMEM45A, ANKHD1-EIF4EBP3, ANKHD1, GBA1, NEMP1, KIFAP3, CAP2, ACTR1A, IER5L, TOM1, MTRNR2L2, SPRYD3, STIP1, PODNL1, DCAF15, RARB, SLC38A8, UGP2, CHLSN, ZSWIM4, JPT1, MLLT1, ZBTB7A, TMEM204,
MACO1, ABHD2, STK11, DNAJB5, YPEL2, UTP3, SCML4, ZBED6, CDR2, STT3A, CHD8, SPAG7, ALKBH7, SAP30L, PHF20, NFATC2IP, PLCL1, TCP1, MRPL18, SEPHS2, FRMD5, CYB5A, FBXW12, CEP131, LMTK2,
GET4, SFXN5, TXNDC16, GPR137C, FYN, CENPA, CLDND1, ABCA7, ZNF718, ZBTB8B, GLRX5, GLIS1, CCDC61, TRIM55, TMCC2, CDK14, RAB40B, MAGI3, IP6K1, STPG1, NIPAL3, RHPN1, RNF34, SPACA6, KLF5,
HIBADH, SPSB3, SNRPD3, GUCD1, SHKBP1, G3BP1, CCDC137, NF2, IFT27, CEP20, RPL18A, UVRAG, FSD2, CCNL2, SLC26A2, TXNL4B, DHX38, WIPF2, TANGO2, HDGFL2, PPIA, PRKACA, PROSER3, PDP2, HSPB6,
SH3PXD2A, NUMB, ZFYVE21, XRCC3, EFNB2, CYTH2, TRAFD1, ZMYM5, NDUFB3, HYCC2, ZNF407, CREB3L4, PDXP, RAB8A, RFT1, PCYT1B, XPO1, ORC2, ELAPOR2, IGSF9B, CEBPG, ANP32A, RMI1, HNRNPK, DLC1,
PSMA6, MYH10, TCERG1, SLC39A3, FMNL3, SLC46A3, PACSIN2, ZNF143, ZMYM4, PRMT1, EXOSC5, BCKDHA, KANK3, DCLRE1B, AP4B1, TGIF2-RAB5IF, TGIF2, BCAR3, NNMT, TMEM94, STX5, SKA2, PRR11, SYNPO2L, IRS2,
ARHGEF28, EIF5, PANK2, CALM2, TNRC6B, JUP, CCDC141, HERC3, AK2, HDAC4, H2BC5, RPUSD3, CLASP2, TNIP1, KMT5A, MSANTD4, ZNF654, FEM1A, CGGBP1, YJU2, NFE2L1, CAMTA1, RPN2, MROH8, RPUSD2,
ISOC2, PRDM11, MYH9, KAT7, CRADD, BPGM, ZNF555, RBM4, NR3C2, LRRC39, NKX2-5, MPZL1, TTBK2, RGS9BP, ANKRD27, NOS3, ERI3, KRTAP19-6, C4orf46, MC4R, ITFG2, SETDB2, CAB39L, PSMD8, MIEF2,
PLAG1, CHCHD7, TRIM35, IMP4, ELMO2, VMA22, VPS13B, ABAT, PLIN3, PER2, KIAA0232, DAZAP2, MAN1C1, PYROXD1, MAPK9, PWWP2A, IVD, CANX, PNKD, CHD6, BAHCC1, AAMP, CRPPA, PLEKHH2, SPC24,
FRYL, TMEM53, MAST4, ARMH1, FOXO1, AKAP13, AKAP8, ZSWIM1, HS3ST3B1, PPCDC, MPV17L2, WFS1, SLC4A2, OGDH, CDK5, NGDN, DNAJC27, CNOT3, PTBP1, PAIP2B, RAB40C, GNA12, TSPAN15, ZNF141, RRBP1,
EIF4G1, BCAS3, JUND, TOP2A, PGAP2, CENPF, ZNF724, BBX, TDRKH, SLC5A1, KCTD7, ATXN10, PPM1K, FAAP24, CEP89, RGS8, SNX16, GNAT3, LLGL1, NCALD, RPL27, SEPTIN9, ZRANB3, R3HDM1, GALNT18,
POLL, OSBPL3, DPCD, TOMM40L, POLR1D, LNX2, HYCC1, CCDC107, HESX1, APPL1, UBE2C, TMC3, DDX39A, ENSA, RGPD2, RGPD1, NET1, MACROD2, EPB41, C1orf105, TMTC4, RMI2, CALR, JAKMIP1, KRTAP3-1,
GRK6, CCDC15, OTUD3, BZW2, ATF7-NPFF, ATF7, RTRAF, TSPAN3, DCTN4, AKAP11, MPHOSPH8, KCNAB2, GPR137, COQ7, AP3S1, GTPBP1, TNNT2, NUP42, GTF2F2, AOPEP, ZNF764, PRRC2B, LMBR1L, GNAZ, FKBP5,
SUFU, CEP152, TMEM60, SIM1, PHTF2, MTMR12, MSMO1, RUVBL1, ZNF77, NRL, DCAF11, ZNF536, COPZ1, ST18, PTP4A3, HAPSTR1, ANKRD39, ZSCAN32, ZNF174, FAM76A, PIH1D1, EEIG2, DIABLO, ZNF785, ID2,
HHIPL1, FDXACB1, CCDC85C, CFAP68, HNRNPAB, PPFIBP1, INTS3, PARP2, CBLB, STARD9, ARVCF, MINDY2, PDE6D, COPS7B, ETV5, EPHA7, ENO1, ASF1B, ALKBH5, PHF12, KCTD9, CDCA2, FMN1, C1orf174, SLC19A3,
YWHAQ, HGS, ARL16, MAP4, INPP5B, SP3, DYNC2I2, SLC25A19, TNRC18, FOXK2, AP2A1, PAX6, PRMT9, PPM1B, DNAL4, SZT2, MED8, CALCRL, UNG, MINAR2, GTF2F1, ELAVL1, YIF1A, MRPL34, H2AJ,
ABHD8, CREB3L2, AFG3L2, CBX5, ADRM1, VIPR1, STAT3, PPP2R5A, KCNQ1, ATP6AP1, SALL1, PF4, NUFIP2, SUN1, NR4A3, RASEF, HIP1, VTA1, RMND1, NMBR, DCPH1, FOXP1, CTPS1, C1QTNF4, EMC9,
ACACA, TIAM1, LOC150051, SELENOI, RUNX1T1, ADGRF3, PRADC1, CCT7, TTC33, RIMS1, PGBD4, EMC7, FAM222B, TSACC, CCT3, GSDMD, AKTIP, BRAF, RBM15, TSNAXIP1, RANBP10, ACTN1, SVIL, MEA1, ACYP1,
RALGPS1, LDB3, INTS1, PARP16, LIMS1, TMT1B, DIAPH3, ATG2A, AZIN1, RGS5, EPHB3, CREBRF, LENG1, SFXN3, PDZD7, RPL36AL, MGAT2, SH3RF2, DAPK3, ZBTB18, DDX19B, CCDC102A, AARS1, TPRN, PCDH10,
TMEM144, NPPA, C9orf85, ABHD17B, PCNA, WASF2, BAIAP2, ORAI3, SFPQ, PGD, CCNB1IP1, SMIM10L2A, PDYN, ZNF622, EEF2, ZNF443, HNRNPUL1, SARNP, ORMDL2, ENO3, DISP1, TBC1D9, TOMM40, STARD7, ZBTB4,
ZBTB3, SOCS5, RAD18, POLR2A, TPCN1, DRC10, ADAM20, RFX2, HNRNPLL, RPUSD1, KLHL25, DRP2, CHTF18, STARD13, CAND1, SLC25A3, DGCR8, CCN2, SCAI, ALPK2, TBC1D10B, MYL11, LSM4, LMO1, ADNP2,
AMER1, TSSK6, NDUFA13, ACTL6A, MARCHF2, WBP1, RPE, RAI14, PBOV1, P4HB, SMOC1, TMEM98, HNRNPR, RNF5, MARCHF3, AGPAT1, ACTR2, TP53I3, CYP4F11, RAB5A, EFHB, TP53BP1, S100A8, GID4, ATPAF2,
RBX1, P2RY12, CHAF1A, AMD1, ME2, BAZ1B, ZNF691, KCND1, DUSP10, USF3, GANAB, CFAP20, TRIM9, ZKSCAN1, RNF125, MRTFA, CNTN1, ZNF574, OPA3, AREG, PRC1, NUCB2, ACSF2, UBP1, RCAN3,
SSR3, SLC25A11, RNF167, PER3, NR2C2, IRF8, ADH1A, PIN1, AIG1, TMEM230, MRPL35, DHCR7, PDIA6, BRINP3, PEF1, DMXL1, C22orf39, ATF7IP, HLTF, GLCCI1, MLH1, EPM2AIP1, TLCD4-RWDD3, TLCD4, TESK2,
BRPF3, ZSCAN31, SORBS2, GBF1, PMF1-BGLAP, PMF1, AEN, PPP6R3, C2CD5, HNRNPD, AQP4, ERMP1, ROGDI, C3orf18, ZNF775, SARS1, IL9, RPS29, ZBED5, HSPA5, AKAP5, ZNF112, FUT8, MDC1, LRRTM3,
ALPK3, FZD4, TRMT2A, RANBP1, NCOA4, CNNM3, PDIA3, KATNB1, DRC12, VCPIP1, PCYOX1L, LIN37, HMGCS1, DDX6, C8orf44-SGK3, HEXIM2, H2BC4, H2AC6, EIF3F, SRSF7, MAP4K1, EIF3K, DHX8, TTN, RAB28,
ING4, FHIT, PODXL2, PKNOX1, MARK3, ABHD16A, PITX2, SPAST, POLRMT, GRPEL1, KCTD2, GBP3, ATP5PD, SUPT16H, SESN2, WBP1L, TTC13, ZDHHC5, SPOCK3, LDLR, FER, BBS12, ALDH9A1, SMARCA2, OXR1,
TJP1, SEMA3C, BTRC, ZSCAN16, SCAMP2, MATCAP1, GOLPH3L, MEGF9, CYP2R1, ASPH, PMS1, ORMDL1, EGR1, ZNF44, OXSR1, DPP3, CEP85L, UBR2, KDM1A, CSTF3, RAB5C, PCNX3, GRIK1, MAML1, HNRNPA1,
GRWD1, TAF1B, CEP68, TRAF7, AFG2B, PGBD2, GATM, LSG1, UGT2B10, SLC35E1, KIF14, GBP1, CYB5B, ANKRD54, SEMA4F, HMGN1, ACACB, PKN3, CNNM2, CDK5R2, SNRNP70, NOMO3, NOMO1, HOOK1, RPL7,
RDH10, PNN, PIP4P2, DRGX, PDK2, MPHOSPH10, MCEE, KBTBD11, CROT, USP16, SLC39A9, ERH, TMEM170A, FBXO42, GET3, CCNG1, PGP, CAT, ALKBH3, ZNF763, PPP2R1A, UBE2I, ZNF773, RILP, MED30,
CHEK1, TMEM106B, SNRNP25, POLR3K, MRPL20, DNAJC14, ZCCHC8, SUOX, CYLD, ALAS1, RPF1, PTPRE, CLDN12, MTRFR, VGLL4, CAPN7, ANGEL2, ALOXE3, SOCS1, MRPL37, HSPA2, CYB5R5, CETP, TMEM161A, SLC8A1,
WDFY1, RPAIN, RLN2, RCOR1, NUP88, FKBP8, MYL4, ASIP, ZBTB17, OR5B2, ERCC2, CS, ZBTB40, TTR, TMEM271, NRXN2, EPG5, ZNF827, PAXBP1, MFF, KIAA1671, ISCA1, EIF2B2, SULT1C2, SMIM8,
ORC5, NAA38, ACTB, PHPT1, HTR3B, RFWD3, FAM161A, TRIM45, PLPBP, PHLDB1, MTMR4, LTN1, TBL1XR1, GPR153, DGAT1, CLOCK, RPL17, GPR158, CUTA, OR5AS1, KDM4A, ARHGEF3, ZNF384, SVEP1, MITD1,
CAP1, TMEM87A, SPTBN4, LUC7L2, IQUB, GANC, FKBP3, CELSR3, BLVRB, SRGAP2B, PHACTR4, RUMY4, RUMY3, BICRA, UBAP1L, TRIM63, MRPS22, KANSL1, RLN1, WDR81, SERTAD4, NDUFA12, LONP2, KDM8, ABCC11,
ST3GAL5, RAPGEF2, DDX49, COPE, TAS2R8, SH3KBP1, ZNF789, TUT1, SNX32, SMAD2, PPP5D1P, KHDRBS2, CALM3, C6orf89, TBC1D17, RBP5, HOXA5, CLSTN3, AKT1S1, CCDC174, SLC37A4, IL6ST, ABHD3, ZNF442, NOMO2,
MCF2, KLF7, ARPC3, WASF3, STARD4, NFE2L2, ONECUT2, KHDC4, FADS2, BUB3, POGZ, OSBPL8, ENDOG, ANAPC15, SRGAP2, NR2F1, RUMY1, ERG, BMAL1, POLDIP3, MRPL24, MFAP1, GUF1, MYH14, SLC6A4
